# ERF (ETS2 repressor factor)

Organism: Homo sapiens
Source: ChEA3 tissue library, retina
Content: genes co-expressed with the factor in samples of this tissue

Co-expressed genes (300):
PAK4, NAGLU, ATP13A1, SLC4A2, PSKH1, GSX2, FAM234A, TPRN, SPNS1, ISOC2, AKT2, GPR143, SLC35E4, ACY1, TMEM109, SHISA5, TSPAN10, VPS18, PLXNB3, CBX3P7, TMEM151A, CD276, TYR, ALG12, CYP27A1,
RGS14, GPAA1, ABCD1, LIPE, BAIAP2, TMEM191A, GSTK1, RFTN1, MYRF, TMEM255A, SLC19A1, AGTRAP, BMF, SSH3, PRDM16, HACL2, SSNA1, LGALS3BP, SFRP5, SCARB1, CNPY3, PLCD1, TSC22D4, ADAM15, SLC5A6,
ARAF, HAND2, ST3GAL4, NUCB1, GSTP1, UNC13D, IL17RE, ITPKB, SLC45A2, PLTP, LRRN2, SYNGR2, DPP7, CDKN1C, TMEM191B, FCGRT, G6PC3, SERPINF2, TOM1, SPATA20, RILP, MFRP, ZDHHC1, PGAP6, CHID1,
NECTIN2, ALDH3B1, THOP1, PIK3R2, NHERF1, LRCOL1, ABHD14B, HS1BP3, TGFB1, ACOX2, DAAM2, DHCR7, NLRX1, SLC29A4, GLMP, TRIM47, ABHD4, TMEM139, KLK11, HIGD2A, DHRSX, TMEM205, NCKAP5L, GDF1, DNAJC4,
PIP5K1C, COQ8B, CRISPLD1, TNFRSF14, TMEM147, NPAS1, CLDN19, ABCA2, RP11-3K24.1, SMIM1, CIC, TMEM51, WDR81, IGFALS, SPNS3, PMEL, ABR, SPNS2, ABCB9, CPZ, MAN2B1, TM7SF2, PLEKHG6, COPE, FGFRL1,
DOK7, STIM1, ANAPC2, SLC35D3, HLA-U, TREX1, CYB561D2, TMEM179B, PTK2B, IL17RC, TMEM115, IL17RD, ZNF511-PRAP1, GAS2L1P1, RENBP, YIF1A, RUSF1, LHFPL6, PRSS33, CCNO, PRKCSH, CERS1, STX8P1, AC007325.2, SOSTDC1,
CRB3, EEF1DP1, PGLS, SCAMP2, SREBF1, RAPSN, ASPG, DIPK1A, ITGB4, CA9, ZMYND15, ASAP3, CTDSP1, NFIX, SLC2A1, RTKN, SYTL3, BSG, XXBAC-BPG181B23.6, BTC, POLL, PEX11G, LMF1, PODNL1, PRMT7,
ALDH4A1, NPC2, PI4K2A, KATNA1, WDR24, LDHAL6EP, IDH2, ATRAID, SLC16A8, BAIAP2L2, MPDU1, AC093787.1, CYP2W1, BACE2, VASN, DCPS, TEX264, TMEM150A, SNTA1, DGCR6L, PTH, SNRPGP3, FZD8, HLA-H, PRMT6,
RPL37P15, SCAMP4, TMEM129, DUSP4, TMEM98, TMEM88, RHBDD3, CYTL1, RPRM, CDH3, TCEA1P3, TPD52L1, PDPN, MRPS18A, CDK18, ARSA, MAN2A1, ARAP1, PYGM, SCT, CSF1R, FIS1, TMEM161A, TBC1D10B, PPIB,
COL9A3, NCOR2, INPP5K, BBLN, SLC67A1, ENTPD8, OCA2, SLC24A5, SEMA4A, B9D1, GAMT, FAM178B, DVL3, KCNQ4, SHB, NUDT14, TMEM35B, METRNL, TMEM125, ADAMTSL4, BMP4, APH1A, MUL1, SSR4, PLXND1,
ARMC8P1, TSPAN15, PPFIBP2, TTLL4, HSD17B14, DHRS3, KLHL22, SLC7A8, ZFPL1, TBC1D13, ALG3, LRRC41, TSKU, GYS1, CTC-435M10.3, UBAC2, CSTB, COL8A2, CARNS1, CTSD, SERF2, GBGT1, FADS2, URAHP, PIGO,
CLIC3, SIRT2, SIL1, NUDT22, CYB5R2, BMP6, GULP1, SOX10, AMIGO3, OR51E2, DAD1, CNPY2, CCDC74A, MMS19, PIGT, TMEM214, CYB5R3, GSTT2B, NSMCE1, SPG21, AKR7A2, MYG1, TMEM184B, BET1L, EPHX1
